# EGR3 (early growth response 3)

Organism: Homo sapiens
Source: ChEA3 tissue library, circulatory
Content: genes co-expressed with the factor in samples of this tissue

Co-expressed genes (300):
EGR2, ZFP36, DUSP1, EGR1, TRIB1, NR4A2, FOS, JUNB, NR4A1, RPL21P12, KLF6, DUSP5, IER2, IGSF6, PRDM1, ATF3, MS4A4A, KMO, MTCO1P3, SLAMF7, INHBB, CTD-2062F14.2, FOSB, C1QA, TMSB10P2,
FCGR2B, GGTA1P, MAP3K8, BHLHE40, PLA2G7, CCDC152, FCER1G, IGHVII-30-43, BCL2L11, CPVL, CA2, LCP2, LA16C-17H1.3, GS1-309P15.3, IL2RA, ZNF706, SNX10, ST18, CCR5, GADD45B, SNRPEP10, RCSD1, MTND5P4, LILRB4, MAP1LC3B2,
CXCL2, CD53, MKNK1, RPS27P27, FTLP5, CLEC2B, AQP9, TYROBP, CCL3L3, TIMM8BP2, BCL2A1, TLR5, TMEM176B, MTND1P23, LY86, CD83, MTCO2P2, NFKBIA, IL2RG, CCL3, RSRC2, LRRC69, NFKBID, IRF8, HCAR3,
HLA-DMA, NACA3P, PLEK, HLA-DRB1, AC004813.1, G0S2, APOC1, FTLP8, HCAR2, IL6R, NCF4, FOLR2, SPP1, GMFG, HLA-DRB3, FTLP2, CH17-8C20.5, CCNL1, EPC1, CCL20, HES1, ABCB5, BIRC3, RPS23P8, FTLP15,
CCL4, TNFSF14, KLF10, CTSS, HLA-DPB1, HEY1, HLX, TRGC2, SAT1, CCRL2, MNDA, CXCL3, C1orf162, HLA-DMB, MTCYBP12, HSPE1P1, GEM, APBB1IP, GNRHR2, AIF1, CAMTA1, CD300LF, HSPE1P4, ITGAM, FCGR2A,
RP11-251G23.2, TRBC1, THEMIS, ICAM4, HSPA6, RP11-368J21.3, SLAMF1, ARC, JAML, MMP9, XCL2, PLBD1, TRAC, ZNF267, NRBF2P3, ID2, PCDHGA10, HSPE1P3, CD74, OTOA, CCL18, SDS, CD8A, MOGAT1, GNLY,
LCK, RPL12P46, SFRP2, KLRB1, ELOC, TRGC1, HLA-DRB5, RP11-686D22.10, CALHM6, EAF2, SLAMF6, C1QB, PIK3R5, ETS2, GCHFR, HMGB1P21, CD80, ABHD3, MRNIP, TREM2, NCF2, HLA-DRB7, HIGD1B, DLX5, ZNF177,
TRAT1, RP11-12A2.1, RP11-21C4.4, TDO2, CCL3L1, RP11-692N5.2, TXNP3, SCIMP, CD300LB, APOE, ATP5PF, MTCYBP4, LAX1, AK6, IL18, SLC25A53, TRAV6, SLAMF8, RP11-294J22.5, UNCX, RP3-477M7.6, TIPARP, HES5, RP3-486I3.4, RBKS,
PAIP2, BTG1, OSM, RP11-758G22.1, AQP3, RP11-463C8.5, RP11-361A23.2, CD84, ANKRD12, RNASE6, GIMAP5, CD3D, MYO7A, RP11-34P1.2, DPYS, COX6CP4, CLIC2, SAMD3, ZNG1B, DUSP2, PILRA, AC109638.1, AC092933.4, KRTAP3-2, VRTN,
HLA-DPA1, PKD2L2, ZNHIT1P1, CHRNA6, SOCS3, RP11-178L8.1, AL691477.1, CTD-2027G2.1, TMIGD3, AKR1D1, FGR, ZCCHC10, IL2RB, SPINK9, EVI2B, HSPA1A, MTCO1P40, HLA-DQB1, SELENOK, AP000687.1, RASSF5, ITGAL, CTB-63M22.1, AC006978.6, RP11-40C6.2,
IGFLR1, PSMC1P5, SLC4A10, IFI30, RP11-471J7.1, WTAP, ARID4B, AKR7L, CHURC1-FNTB, MED4, PNRC1, OR7E11P, ITGAX, RP11-157G21.2, CD52, RPL36AL, ZBTB43, MYLIP, PRF1, SIK1, TMEM273, P2RX7, FTLP14, ITGB2, OR7D2,
RNF13, RP11-30B1.1, FTLP3, HBEGF, HLA-DRA, CCL4L2, EOMES, CLDND1, PYHIN1, CARD16, AOAH, FTL, ZMYM5, TMEM176A, ACYP2, COX17P1, DNAJB1, SEMA4A, B2M, GADD45G, IL10RA, LILRB2, RGS17P1, TBC1D15, CLLU1-AS1
